cellular response to vitamin K
Danio rerio, Gene Ontology annotations

Any process that results in a change in state or activity of a cell (in terms of movement, secretion, enzyme production, gene expression, etc.) as a result of a vitamin K stimulus.

Identifier: GO:0071307
Parent terms: is a response to vitamin K; is a cellular response to vitamin; is a cellular response to ketone
Aspect: biological process
Evidence codes: IEA electronic annotation

Genes annotated directly (1):
- postnb (periostin, osteoblast specific factor b): involved in, IEA
